Regulation of RNA Biosynthetic Process (GO:2001141)
Homo sapiens, Enrichr library GO Biological Process 2026

Set type: genes annotated to a Gene Ontology biological process
Resource: http://www.geneontology.org/

Genes (503):
ZNF423 RUVBL2 NR1I2 KDM5C ZKSCAN5 GZF1 NAB2 EZH2 SOX15 MYBBP1A INSR ZNF219 AFF2 BHLHE40 ZNF114 FCN3 HCFC2 RPS6KA1 LIN54 FOXN4 CDK11B ZNF66 PRMT3 TAF1B DVL2
ZNF827 NFIA SOX13 MED23 ZNF22 TBP TRIM22 MITF AEBP1 NFKB2 ZNF280D SIX1 RPL6 RFX3 RNF20 TFDP2 MEAF6 GLI1 SKOR2 CXCL8 PHB1 WDR5 ZNF732 TAF5L HIF1A
ZNF263 ING2 RHOXF1 SBNO1 ASCC2 BAZ2A AKAP17A ACTR5 PPIE ZNF280A BPTF UBE2V1 ACTR8 TAF6L VGLL1 POU5F1B ZNF513 MLLT6 CREBBP ZNF626 TADA2A PGR ZNF648 ZNHIT3 TRRAP
DMTF1 TULP3 FOXN2 NSD1 ACVR1B SP3 HDAC10 E2F5 KLF1 CEBPB ZZZ3 UBE2L3 POU5F1 SRCAP PERM1 ACVRL1 TAF1C KDM5A TFDP1 ZNF628 HMGN5 MEF2C AHR SCRT1 ZNF679
FZD7 ATF4 VHL GATA4 ZNF205 ZBTB4 WWC1 CREBL2 BMAL2 YAF2 FOXM1 MYT1 HCLS1 SAP30L ZNF708 ZNF341 ZNF502 KMT2D SSBP2 GPBP1L1 TAF9 ZUP1 THAP1 WT1 TGIF2
APBB2 GRHL1 KAT6A GLI4 ZNF138 RBAK SOX21 LIN37 WWC2 PRMT9 ZNF326 RUVBL1 SPTY2D1 ZNF37A CRABP2 ZNF407 CXXC1 IFNK HOXD13 ASCC1 RBX1 STAT3 VSX1 ESRRA NR1D2
FADS1 DAXX ZNF736 BNC2 MSC RPS6KA4 WWTR1 SOX17 WWC3 ZNF92 MIER1 RBL1 ZNF90 NFIL3 HCFC1 NR5A2 IGSF1 GLRX2 NKX3-1 DAPK3 SPIN2B SPI1 KAT7 NCOA2 SPIN3
ZNF703 PRDM2 ZFAT ZNF281 LIMD1 GPBP1 YEATS2 ZNF398 TRIP4 NOTCH1 FBXL14 CCAR2 CREM ESR2 ZNF460 LMX1B HOXB7 GTF2IRD1 SCRT2 TEAD2 ZNF726 RHOH MLF2 NFATC2 ZNF738
NFILZ ZNF737 DR1 LIN9 CEBPA NFYC RPS6KA3 PBXIP1 NSD2 ACTR6 JMJD1C ATF2 CHEK2 ZNF282 ZNF431 GCM1 SRRT ZNF397 ACTL6A ZNF462 SMARCA2 NSD3 INS POU1F1 ZBTB11
DDIT3 MAGED1 NLK PQBP1 HMGA2 TCF3 ATP1B4 POLR2A AFF3 TP53 NKX2-5 SFPQ MED1 ZNF724 ZFPL1 MBIP PRMT7 DNM2 POU6F2 MLX SP1 ZNF212 UTP4 CRX ZNF678
CLOCK PRRX2 LIN52 KAT6B ZFHX3 KDM5B SOX6 EDF1 ZSCAN26 PSPC1 ASH1L SETBP1 SAP30 ZNF507 ZNF280C HMG20A PPARGC1A PRDM8 YBX1 NAB1 ESRRG SPIN1 CHD3 RORB ATF7IP
GON4L HNRNPD BAZ1A ZNF727 ESRRB TCF7 ZBED1 ZNF646 CALR ZNF217 TCF7L1 ZNF525 PRMT6 PLAG1 DENND4A OGG1 ZNF783 ZNF350 ZNF335 TAF1A IRF2 ZNF141 SNAI1 CUL1 ZNF280B
RYBP ZNF195 ZNF682 MYCBP E2F4 ZNF713 USP13 AFF1 SNAI3 ZNF723 REST HOXB1 MSL3 TERF2IP SPIN2A THAP7 MAFB DVL1 ATF7IP2 ZNF718 PML APBB3 KAT2A ABL1 ZNF100
ZNF253 SLC39A8 SKP1 SKOR1 ZNF676 YEATS4 CELSR2 SMARCA1 IL1B BRPF1 KAT14 PITX3 RNF6 ZIM2 TADA3 PCGF1 SOX4 FOXN3 NMD3 SOX2 ZNF488 TCFL5 ARNT2 ZNF284 ZNF516
SMAD3 IGF2 ZNF716 SMAD2 ZFP37 ZNF479 ZNF536 DPF1 HIC1 ZNF541 RORA RBBP4 FUS NFYB RBL2 PATZ1 PTF1A TCIM KAT2B ZNF33A SSX2 ZNF430 ATF5 BMP2 KMT2E
PRKCQ ZNF74 TESMIN ZNF492 PAK6 VPS72 SLC2A4RG RNF40 NR3C1 SUPT3H CHD7 E2F1 PFDN5 ERC1 NONO ZNF331 OR7D2 PRMT5 ZNF730 WTIP ZNF395 NANOG ZNF735 ACTRT1 PRMT2
TGFBRAP1 SNAI2 ZNF2 BTG1 BRDT NR2C2 MZF1 DMAP1 NKX2-1 BRCA2 RBBP7 ZNF675 ZNF680 TAF1D HMGA1 ONECUT1 FOXC1 NR1H4 ZNF85 ZSCAN21 HINT1 ING4 SUFU ZBTB38 SPIN4
SMARCA5 MAFA CDK11A AFF4 SUPT4H1 PPARGC1B ZNF274 TGFBR1 ZNF714 ESR1 RREB1 BMAL1 DLX4 ZNF146 TAF10 NKX6-2 ZNF562 ZNF268 AIRE SETD5 ZNF273 REXO4 ZNF695 APBB1 GLI3
LYL1 ZNF664 SRSF10 FOXO4 ZFP64 RB1 NFXL1 JADE1 TFEB POGZ CNBP ATF7 ZNF722 SGF29 MLF1 SOX1 HP1BP3 SMAD4 ZNF221 RUNX3 TAF12 RNF14 ZNF506 RSF1 ING5
ENG ZNF519 AJUBA PRMT1 ZNF486 KDM5D BACH1 ATRX ZNF117 ZNF257 MLXIPL ELAVL2 RPS6KA5 CARM1 ZNF35 DPF2 MYB PITX2 FOXK2 PRMT8 SERTAD3 ZNF98 EFEMP1 NFYA ZNF143
HINFP ACVR2B ZNHIT1
